Organism: Homo sapiens
Source: Enrichr library lncHUB lncRNA Co-Expression
Set type: genes whose expression correlates most with the named gene across public RNA-seq samples
Resource: https://amp.pharm.mssm.edu/lnchub/

Genes (100):
ADGRE2, AIF1, AKNA, ARHGAP25, ARHGAP30, ARHGAP9, ARRB2, ARRDC5, ATG16L2, BIN2, BTK, C11orf21, C16orf54, C19orf38, C1orf162, CARD8, CCDC200, CD300C, CD300LF, CD33, CD53, CD84, CEACAM4, CFP, CIITA,
CLEC12A, CSF3R, CYTH4, DENND3, DOCK2, DOCK8, DOK3, DPEP2, EVI2B, FAM78A, FERMT3, FES, FLI1, FLT3, FMNL1, GAB3, GAPT, HCST, IKZF1, INPP5D, ITGAL, ITGB2, JAK3, LAIR1, LAPTM5,
LAT2, LCP2, LILRB3, LINGO3, LST1, LY86, LYL1, MFNG, MILR1, MYO1F, MYO1G, NCF4, NCKAP1L, NFAM1, NLRP3, NRROS, P2RY8, PARVG, PEAK3, PIK3CG, PIK3R5, PIK3R6, PLCB2, PLEK, PRAM1,
PRKCB, RAB37, RASAL3, RASGRP2, RASGRP4, RASSF1, RCSD1, RGS18, RNF166, S100Z, S1PR4, SELPLG, SIGLEC9, SIPA1, SIRPB2, SPI1, SPN, TBXAS1, TIPE2, TMC8, TMEM106A, UBA7, VAV1, WAS, WDFY4

Set: LINC01678
